Organism: Homo sapiens
Source: ChEA3 tissue library, lymphatic
Content: genes co-expressed with the factor in samples of this tissue

Co-expressed genes (300):
NCAPH2, DERL1, USP39, ZNF35, SUPT20H, AQP11, ZNF34, THYN1, PSME1, NUP88, LRRC23, ZNF143, TRAIP, ATP5MF-PTCD1, TRAF3IP2, ARPC4-TTLL3, NFRKB, MCF2, ANKZF1, NHEJ1, RP11-762I7.5, IFT27, RP11-578F21.6, TOR1AIP1, TMCO6,
BST2, RNF25, NAE1, TRAV16, SLC4A1AP, PPP1R3F, PSMD6, KRABD3, ZSCAN20, MUTYH, RP11-730G20.2, TRNAU1AP, RP11-497J7.2, PABPN1L, ZFP37, WASHC3, INMT-MINDY4, TH, RP5-874C20.8, ZNF45, MYL2, RP11-296A16.1, ACOXL, SPMIP6, PFN4,
EPO, CDK5RAP1, APOBEC3H, S100A6, CTD-2369P2.10, OPTN, HYLS1, RP11-146E13.5, DEFB124, IGHV5-51, AMPD1, CIDECP1, HAUS8, RASGEF1C, TRMT2B, SPIN2A, ASIP, ACAP1, MARS1, OIP5, RNF167, ACTR5, NRBP1, ZNF202, AZIN2,
MISO1, TRAV8-2, FRMPD4, PSME3, ATRIP, PGC, ZNF833P, TRIM63, IGLV8-61, DALRD3, TEX264, TFAP2E, LA16C-60H5.7, GSTP1, PCYT1B, NUP107, RPS16, MON1A, LRRC56, CDKN3, TMEM59, TIMM10B, ZNF346, GLYATL2, PRIMPOL,
UNC45B, SLN, SYN1, FGF16, LYG1, C5orf34, EIF2B3, PTPRN, S100A9, INTS10, LGALS12, ZNF622, PRDM8, INTS9, GFAP, TTF2, ESS2, DRC10, SLC25A12, BIVM-ERCC5, TFPT, TNNT2, TMEM39B, THOC5, MKX,
ETFDH, FXYD6-FXYD2, HYAL3, PTDSS1, ZNF18, ZNF222, WDR4, CCDC154, PMF1-BGLAP, TRMT61B, RTF2, RP1-130H16.18, MRPS22, UQCRC1, NARF, FUBP1, GOSR2, AUP1, TMBIM6, CHURC1-FNTB, SUGP1, PSMC3IP, DYRK4, CFAP46, RAD51,
ZNF852, ZNF586, UMPS, MED24, SGSM3, KCNQ4, CUTC, TYROBP, TOE1, CCDC163, ATOX1, FAIM2, ZNF234, RPL28, LRRC24, RFT1, ZNF569, CARS1, NAA80, PDRG1, C1orf50, CEP44, BEGAIN, ZNF212, EIF1,
TJAP1, ALKBH3, GET3, EFHB, P2RX4, HTRA2, MAP1LC3C, ZFP1, PSD, TREM2, NUDT6, BCCIP, IL15RA, TDRD7, OXNAD1, CDC45, VASP, CIP2A, ZBTB49, DBH, MILR1, TBC1D7, RP11-793H13.10, ZNF572, MYF6,
HFM1, SPAG4, TNNI1, SH3GL1P3, CCDC136, SMG8, LXN, OTUB1, TMEM138, GATB, SLC44A3, MAT2B, SELENOS, DYM, TSLIG2, ZNF576, PNPLA6, LMTK3, KLHL30, CD81, PLCD1, IRX6, KCNK2, BECN1, COX7A2,
SLC6A9, APBA3, SAAL1, PARP6, DBF4B, RP11-468E2.4, PYROXD2, RANGAP1, CNGB1, XPNPEP2, PRMT1, HPGDS, SEPTIN3, PRPH, MRE11, DDX23, LRIF1, INTS8, COG2, MFGE8, DCTN2, CCDC167, FCN3, PPIB, DNAJA2,
ANKRD23, CARMIL3, NEMP2, SORCS1, TMIGD3, GRIN2C, TOR2A, RPUSD4, AC007192.4, VCP, INTS14, ACTN2, ZNF76, SASS6, RP3-369A17.6, DNAAF11, SLC25A3, NFX1, RAD51C, TDRD3, ADGRB3, ZNF707, MIER1, SCAMP3, PTCD3,
UBE2M, TMEM255A, UNG, EBF3, NOP10, MTRR, CNOT10, NRAP, SPA17, DDX24, RP11-343C2.11, PSMB2, UBR2, JMJD6, ZNF136, THOC6, C3, UQCR10, TANK, PARD6A, P4HA1, EIF2D, ZNF250, HS3ST2, PIGO

Transcription factor: ZNF530 (zinc finger protein 530)
